# ubiquitin-dependent protein catabolic process

Organism: Homo sapiens
Source: Harmonizome dataset GO Biological Process Annotations 2023
Set type: biological process
Association: gene-biological process associations from curated gene annotations
Measurement: association by literature curation

The chemical reactions and pathways resulting in the breakdown of a protein or peptide by hydrolysis of its peptide bonds, initiated by the covalent attachment of a ubiquitin group, or multiple ubiquitin groups, to the protein. (Gene Ontology, GO_0006511)

Genes (368):
ADRM1, AGAP3, AMBRA1, AMFR, ANAPC11, ANKIB1, ANKRD9, APC, APC2, APPBP2, AREL1, ARIH1, ARIH2, ARK2N, ARMC8, ARRB1, ARRB2, ARRDC1, ASB2, ATE1, ATXN3, AXIN1, AXIN2, BAG6, BFAR,
BIRC2, BMAL1, BTRC, CBL, CBLC, CCAR1, CDC23, CDC34, CHFR, CHMP1A, CHMP1B, CHMP2A, CHMP2B, CHMP3, CHMP4A, CHMP4C, CHMP5, CHMP6, CHMP7, CLOCK, CNOT4, COP1, COPS3, CRBN, CSNK1A1,
CTNNB1, CUL1, CUL3, CUL4A, DCAF11, DCST1, DDB1, DDIT3, DTX3L, ELOC, ERCC8, FAF1, FBXL14, FBXL17, FBXL19, FBXL22, FBXL4, FBXL7, FBXO10, FBXO11, FBXO21, FBXO22, FBXO45, FBXO7, FBXO8,
FBXO9, FBXW11, FBXW4, FBXW5, FBXW7, FEM1A, FEM1B, FEM1C, GET4, GID4, GID8, GSK3A, GSK3B, HACE1, HECTD1, HECTD3, HERC3, HERC4, HERC5, HERC6, HERPUD1, IFI27, ITCH, KAT5, KBTBD6,
KBTBD7, KCTD10, KCTD13, KCTD17, KCTD2, KCTD21, KCTD5, KCTD6, KEAP1, KIF14, KLHDC2, KLHDC3, KLHL15, KLHL20, KLHL22, KLHL25, KLHL3, KLHL42, KLHL8, LIAT1, LNX1, LOC122513141, MAEA, MARCHF6, MARVELD3,
MDM2, MIB1, MKRN2, MTA1, MVB12A, MVB12B, MYLIP, NAE1, NDFIP1, NDFIP2, NEDD4, NEDD4L, NEDD8, NFE2L2, NHLRC1, NHLRC3, NPLOC4, NSFL1C, NTAN1, NUB1, OS9, OTUD7A, OTUD7B, PCBP2, PCNP,
PELI1, PEX10, PEX12, PINK1, PJA2, PLAA, PML, PPP1R11, PPP2R5C, PRAME, PRAMEF6, PRAMEF9, PRKN, PSMA1, PSMA2, PSMA3, PSMA4, PSMA5, PSMA6, PSMA7, PSMB1, PSMB2, PSMB3, PSMB4, PSMB5,
PSMB6, PSMB7, PSMC1, PSMC2, PSMC3, PSMC4, PSMC5, PSMC6, PSMD1, PSMD11, PSMD12, PSMD13, PSMD14, PSMD2, PSMD3, PSMD4, PSMD6, PSMD7, PSMD8, PSMD9, PSMF1, PTPN23, RAD23A, RAD23B, RBBP6,
RBCK1, RBX1, RC3H1, RC3H2, RCHY1, RFFL, RHOBTB3, RLIM, RMND5A, RMND5B, RNF11, RNF111, RNF114, RNF115, RNF122, RNF125, RNF126, RNF128, RNF13, RNF130, RNF133, RNF14, RNF144A, RNF144B, RNF146,
RNF148, RNF149, RNF150, RNF166, RNF167, RNF168, RNF185, RNF186, RNF187, RNF19A, RNF19B, RNF20, RNF213, RNF215, RNF216, RNF217, RNF25, RNF26, RNF34, RNF4, RNF40, RNF43, RNF5, RNF6, RNF7,
RNF8, RPGR, SH3BGRL, SHARPIN, SIAH1, SIAH2, SIAH3, SIRT1, SIRT2, SKP1, SKP2, SMURF1, SMURF2, SPOP, SPOPL, SPSB1, SPSB2, SPSB3, SPSB4, SQSTM1, STUB1, SYVN1, TAF1, TBL1X, TBL1XR1,
TBX21, TGFB1I1, TNFAIP1, TNFAIP3, TNFSF13B, TOLLIP, TOM1L1, TOPORS, TRIM13, TRIM2, TRIM25, TRIM3, TRIM31, TRIM32, TRIM71, TRIM72, TRIM9, TRIP12, TRPC4AP, TSG101, TTC3, UBA1, UBA6, UBAP1, UBAP1L,
UBD, UBE2A, UBE2B, UBE2C, UBE2D1, UBE2D2, UBE2D3, UBE2D4, UBE2E1, UBE2G1, UBE2G2, UBE2H, UBE2I, UBE2K, UBE2L3, UBE2L5, UBE2L6, UBE2R2, UBE2S, UBE2W, UBE3B, UBE3C, UBE3D, UBE4A, UBE4B,
UBL4A, UBL7, UBQLN3, UBQLN4, UBQLNL, UBR3, UBR4, UBXN1, UBXN11, UBXN2A, UBXN2B, UBXN7, UCHL1, UFD1, UHRF1, USP17L24, USP17L6P, USP28, USP33, USP44, USP9X, VCP, VPS28, VPS37A, VPS37B,
VPS37C, VPS37D, VPS4A, VPS4B, WDR26, WDR81, WDR91, WWP1, WWP2, XBP1, ZFAND2A, ZFAND2B, ZNRF1, ZNRF2, ZNRF3, ZNRF4, ZRANB1, ZSWIM8

Link: http://amigo.geneontology.org/amigo/term/GO_0006511
